genistein
Homo sapiens, DSigDB

Evidence: ChEMBL activity

Targets (13):
- CYP3A4 (cytochrome P450 family 3 subfamily A member 4): AC50 12589.2 nM; Potency 12589.3 nM
- THPO (thrombopoietin): Potency 1584.9 nM
- TOP2A (DNA topoisomerase II alpha)
- ESR1 (estrogen receptor 1)
- CYP2C19 (cytochrome P450 family 2 subfamily C member 19): Potency 19952.6 nM
- RAB9A (RAB9A, member RAS oncogene family): Potency 12589.3 nM
- SMN1; SMN2: Potency 22387.2 nM; Potency 25118.9 nM; Potency 28183.8 nM
- NPC1 (NPC intracellular cholesterol transporter 1): Potency 5804.8 nM
- ATAD5 (ATPase family AAA domain containing 5): Potency 9196.2 nM; Potency 16353.5 nM
- GBA1 (glucosylceramidase beta 1): Potency 15848.9 nM
- TP53 (tumor protein p53): Potency 10000.0 nM
- HPGD (15-hydroxyprostaglandin dehydrogenase): Potency 19952.6 nM; Potency 25118.9 nM
- CYP1A2 (cytochrome P450 family 1 subfamily A member 2): AC50 5011.87 nM
